eNoSc complex
Mus musculus, Gene Ontology annotations

A chromatin silencing complex that recruits histone-modifying enzymes and upregulates silencing of rDNA in response to glucose starvation.

Identifier: GO:0061773
Synonyms: energy dependent nucleolar silencing complex
Parent terms: is a chromatin silencing complex; part of nucleolus
Aspect: cellular component
Evidence codes: IBA biological aspect of ancestor; IEA electronic annotation; ISO sequence orthology

Genes annotated directly (3):
- Suv39h1 (suppressor of variegation 3-9 1): part of, IEA; ISO
- Sirt1 (sirtuin 1): part of, IEA; ISO
- Rrp8 (ribosomal RNA processing 8): part of, IBA; IEA; ISO
